positive regulation of cell size
Gallus gallus, Gene Ontology annotations

Any process that increases cell size.

Identifier: GO:0045793
Synonyms: up regulation of cell size; up-regulation of cell size; upregulation of cell size
Parent terms: is a regulation of cell size
Aspect: biological process
Evidence codes: IBA biological aspect of ancestor; IEA electronic annotation

Genes annotated directly (1):
- PRR16 (proline rich 16): involved in, IBA; IEA
